GO term: serine racemase activity
Species: Xenopus tropicalis
Database: Gene Ontology annotations
Description: Catalysis of the reaction: L-serine = D-serine.
Identifier: GO:0030378
Parent terms: is a amino-acid racemase activity
Aspect: molecular function
Evidence codes: IBA biological aspect of ancestor

Genes annotated directly (1):
- srr (serine racemase): enables, IBA
